autosomal dominant nonsyndromic deafness 5
Rattus norvegicus, Alliance of Genome Resources disease annotations

An autosomal dominant nonsyndromic deafness that is characterized by postlingual onset in the first decade of life and high frequency progressive hearing loss, and has material basis in heterozygous mutation in the gasdermin E (GSDME) gene on chromosome 7p15.

Identifier: DOID:0110575
Synonyms: autosomal dominant deafness 5; AUTOSOMAL DOMINANT NONSYNDROMIC HEARING LOSS 5; DFNA5; GSDME-RELATED CONDITION
Parent terms: is a autosomal dominant nonsyndromic deafness
Evidence codes: IEA electronic annotation

Associated genes (1):
- Gsdme (gasdermin E): implicated via orthology, IEA based on GSDME (Hsa)
